BRN1 (condensin subunit BRN1)
Saccharomyces cerevisiae, TFLink, small- and large-scale evidence

Targets (55):
- SPB1 (27S pre-rRNA (guanosine2922-2'-O)-methyltransferase)
- NUP60 (FG-nucleoporin NUP60)
- TY1B-MR1
- CIT3 (citrate (Si)-synthase CIT3)
- GAT2 (Gat2p)
- RGI2 (Rgi2p)
- PEX9 (Pex9p)
- TIM54 (Tim22-complex subunit TIM54)
- TFA1 (transcription factor TFIIE subunit TFA1)
- PDR16 (phosphatidylinositol transporter)
- SPO24 (Spo24p)
- CIT1 (citrate (Si)-synthase CIT1)
- MPC3 (mitochondrial pyruvate carrier)
- RLI1 (Fe-S cluster-binding ribosome biosynthesis protein)
- MLS1 (malate synthase MLS1)
- PDR15 (ATP-binding cassette multidrug transporter PDR15)
- ZWF1 (glucose-6-phosphate dehydrogenase)
- SFC1 (Sfc1p)
- HOR7 (Hor7p)
- YGP1 (Ygp1p)
- VHR1 (Vhr1p)
- FRS2 (phenylalanine--tRNA ligase subunit alpha)
- PDI1 (protein disulfide isomerase PDI1)
- SLS1 (Sls1p)
- DOT6 (Dot6p)
- FAA1 (long-chain fatty acid-CoA ligase FAA1)
- AVT1 (Avt1p)
- ALD6 (aldehyde dehydrogenase (NADP(+)) ALD6)
- GLK1 (glucokinase)
- MSN4 (stress-responsive transcriptional activator MSN4)
- DCP2 (decapping enzyme complex catalytic subunit)
- PTR2 (Ptr2p)
- PCK1 (phosphoenolpyruvate carboxykinase PCK1)
- TY1A-MR1
- GID8 (glucose-induced degradation complex subunit GID8)
- ERG26 (sterol-4-alpha-carboxylate 3-dehydrogenase (decarboxylating))
- ZAP1 (Zap1p)
- GAT1 (Gat1p)
- PUT1 (proline dehydrogenase)
- SOK2 (Sok2p)
- LYS20 (homocitrate synthase LYS20)
- SPO20 (Spo20p)
- FBP1 (fructose 1,6-bisphosphate 1-phosphatase)
- YAP1802 (Yap1802p)
- KAP95 (karyopherin beta)
- MAE1 (malate dehydrogenase (oxaloacetate-decarboxylating))
- YRB1 (Ran GTPase-binding protein YRB1)
- STP4 (Stp4p)
- ADR1 (DNA-binding transcription factor ADR1)
- TRM13 (tRNA:m4X modification enzyme)
- TFC3 (transcription factor TFIIIC subunit TFC3)
- SIT4 (type 2A-related serine/threonine-protein phosphatase SIT4)
- MDH2 (malate dehydrogenase MDH2)
- TPO1 (polyamine transporter TPO1)
- NTH1 (alpha,alpha-trehalase NTH1)
